iModulon: OxyR iModulon
Species: Escherichia coli K-12 MG1655
Database: iModulonDB, dataset precise1k
Regulator: OxyR
Function: Oxidative stress response, especially peroxide
Category: Uncharacterized
Overlap with the known regulon: precision 42%, recall 55%
Method: independent component analysis of an RNA expression compendium
Expression variance explained: 0.17%

Member genes:
- yaaA (b0006): peroxide stress resistance protein YaaA [Function unknown]
- pdeL (b0315): DNA-binding transcriptional activator/c-di-GMP phosphodiesterase PdeL [Transcription]
- hemH (b0475): ferrochelatase [Coenzyme transport and metabolism]
- ahpC (b0605): alkyl hydroperoxide reductase, AhpC component [Post-translational modification, protein turnover,and chaperones]
- ahpF (b0606): alkyl hydroperoxide reductase, AhpF component [Post-translational modification, protein turnover,and chaperones]
- fur (b0683): DNA-binding transcriptional dual regulator Fur [Transcription]
- dps (b0812): stationary phase nucleoid protein that sequesters iron and protects DNA from damage [Inorganic ion transport and metabolism]
- grxA (b0849): reduced glutaredoxin 1 [Post-translational modification, protein turnover,and chaperones]
- ybjC (b0850): DUF1418 domain-containing protein YbjC [Function unknown]
- clpS (b0881): specificity factor for ClpA-ClpP chaperone-protease complex [Function unknown]
- clpA (b0882): ATP-dependent Clp protease ATP-binding subunit ClpA [Post-translational modification, protein turnover,and chaperones]
- trxB (b0888): thioredoxin reductase [Post-translational modification, protein turnover,and chaperones]
- hdhA (b1619): 7-alpha-hydroxysteroid dehydrogenase [Lipid transport and metabolism]
- cfa (b1661): cyclopropane fatty acyl phospholipid synthase [Cell wall/membrane/envelope biogenesis]
- mdtK (b1663): multidrug efflux pump MdtK [Inorganic ion transport and metabolism]
- sufS (b1680): L-cysteine desulfurase [Coenzyme transport and metabolism]
- sufD (b1681): Fe-S cluster scaffold complex subunit SufD [Post-translational modification, protein turnover,and chaperones]
- sufC (b1682): Fe-S cluster scaffold complex subunit SufC [Inorganic ion transport and metabolism]
- sufB (b1683): Fe-S cluster scaffold complex subunit SufB [Post-translational modification, protein turnover,and chaperones]
- sufA (b1684): iron-sulfur cluster insertion protein SufA [Function unknown]
- xthA (b1749): exodeoxyribonuclease III [Replication, recombination and repair]
- cspC (b1823): stress protein, member of the CspA family [Transcription]
- yobF (b1824): DUF2527 domain-containing protein YobF [Function unknown]
- yeiB (b2152): DUF418 domain-containing protein YeiB [Function unknown]
- hemF (b2436): coproporphyrinogen III oxidase [Coenzyme transport and metabolism]
- mltF (b2558): membrane-bound lytic murein transglycosylase F [Cell wall/membrane/envelope biogenesis]
- trxC (b2582): reduced thioredoxin 2 [Post-translational modification, protein turnover,and chaperones]
- yfiP (b2583): conserved protein YfiP [Function unknown]
- fhlA (b2731): DNA-binding transcriptional activator FhlA [Transcription]
- nfeF (b3070): NADPH-dependent ferric chelate reductase [Inorganic ion transport and metabolism]
- glpG (b3424): rhomboid protease [Function unknown]
- glpE (b3425): thiosulfate sulfurtransferase GlpE [Inorganic ion transport and metabolism]
- ccp (b3518): cytochrome c peroxidase [Energy production and conversion]
- treF (b3519): cytoplasmic trehalase [Carbohydrate transport and metabolism]
- katG (b3942): hydroperoxidase I [Inorganic ion transport and metabolism]
- yijE (b3943): cystine exporter [Amino acid transport and metabolism]
- oxyR (b3961): DNA-binding transcriptional dual regulator OxyR [Transcription]
- fhuF (b4367): hydroxamate siderophore iron reductase [Function unknown]
